fumarate hydratase activity
Candida tropicalis MYA-3404, Gene Ontology annotations

Catalysis of the reaction: (S)-malate = fumarate + H2O.

Identifier: GO:0004333
Parent terms: is a hydro-lyase activity
Aspect: molecular function
Evidence codes: IEA electronic annotation

Genes annotated directly (1):
- FUM12 (Fum12p): enables, IEA
